Relations of Homo sapiens ERCC2 in curated interaction databases, through Pathway Commons

ERCC2 interacts with AARSD1 (IntAct) [PMID 25036637]; ACAT1 (BioGRID) [PMID 26344197]; AR (BIND/BioGRID) [PMID 10734072, 16137620, 21157430]; ATF2 (BIND) [PMID 15546613]; ATF7IP (BioGRID) [PMID 19106100]; BLVRA (BIND) [PMID 16137620]; BRCA1 (BioGRID) [PMID 34591612]; BRD2 (BioGRID) [PMID 30554943]; BRD3 (BioGRID) [PMID 30554943]; BRD4 (BioGRID) [PMID 32416067]; BRDT (BioGRID) [PMID 30554943]; CACYBP (IntAct) [PMID 25036637]; CARM1 (BIND) [PMID 16137620]; CCNH (IntAct/DIP/BioGRID/HPRD) [PMID 8692842, 15220921, 19172752, 22939629, 26186194, 26340423 and 3 more]; CDC6 (BIND) [PMID 16109380]; CDC7 (BioGRID) [PMID 35271311]; CDK1 (HPRD) [PMID 8652557]; CDK7 (IntAct/BioGRID/HPRD) [PMID 8692841, 8692842, 11445587, 15220921, 22939629, 23602568 and 10 more]; CETN2 (BioGRID) [PMID 35271311]; CIAO1 (IntAct/BioGRID) [PMID 23585563, 23891004, 28178521]; CIAO2B (IntAct/BioGRID) [PMID 23585563, 23891004, 28178521]; CLDN11 (BIND) [PMID 15924147]; CLEC16A (BioGRID) [PMID 36538041]; CLUH (BioGRID) [PMID 26344197]; CREBBP (BIND) [PMID 15829968].
ERCC2 interacts with CTNNB1 (BIND) [PMID 15829968]; CTPS1 (BioGRID) [PMID 26344197]; CUL3 (BioGRID) [PMID 35563538]; DNA2 (BioGRID) [PMID 33961781]; DOT1L (BioGRID) [PMID 35850772]; E2F4 (BIND) [PMID 11799067, 15525513, 15782160]; EGFR (IntAct/BioGRID) [PMID 24780295]; EIF2A (BioGRID) [PMID 26344197]; ELK1 (IntAct/BioGRID) [PMID 31980649]; EP300 (BIND) [PMID 16137620]; ERCC3 (IntAct/DIP/BioGRID/HPRD) [PMID 8152490, 8652557, 8692841, 8692842, 9118947, 15220921 and 9 more]; ERCC5 (DIP/BioGRID/HPRD) [PMID 8652557, 32245994]; ERCC6 (BioGRID) [PMID 20541997]; ESR1 (IntAct/BioGRID) [PMID 31527615]; ESR2 (BioGRID) [PMID 29509190]; GTF2A1 (IntAct/DIP) [PMID 27193682, 33707221]; GTF2A2 (IntAct/DIP) [PMID 27193682, 33707221]; GTF2B (IntAct/DIP) [PMID 27193682, 33707221]; GTF2E1 (IntAct/DIP/BioGRID) [PMID 25492609, 27193682, 33707221]; GTF2E2 (IntAct/DIP) [PMID 27193682, 33707221]; GTF2F1 (IntAct/DIP/BioGRID) [PMID 9121429, 27193682, 33707221]; GTF2F2 (IntAct/DIP) [PMID 27193682, 33707221]; GTF2H1 (IntAct/DIP/BioGRID/HPRD) [PMID 8152490, 8652557, 8692841, 8692842, 9118947, 9130708 and 5 more]; GTF2H2 (IntAct/DIP/BioGRID/HPRD) [PMID 8652557, 8692841, 8692842, 9771713, 10924514, 11062469 and 7 more]; GTF2H2C (IntAct/BioGRID) [PMID 25416956].
ERCC2 interacts with GTF2H2C_2 (IntAct/BioGRID) [PMID 25416956]; GTF2H3 (IntAct/DIP/BioGRID/HPRD) [PMID 8652557, 8692841, 8692842, 9118947, 15220921, 19172752 and 4 more]; GTF2H4 (IntAct/DIP/HPRD) [PMID 8692842, 9118947, 15220921, 19172752, 26340423, 27193682 and 1 more]; GTF2H5 (IntAct/DIP/BioGRID) [PMID 19172752, 26340423, 26496610, 27193682, 33707221]; HERC5 (BioGRID) [PMID 16884686]; HMGA1 (BIND) [PMID 15924147]; HNRNPH1 (BioGRID) [PMID 26760575]; HSCB (IntAct/BioGRID) [PMID 28380382]; HSF2 (IntAct) [PMID 25036637]; IFITM2 (HPRD) [PMID 15220921]; ISG15 (BioGRID) [PMID 16884686]; JUN (BIND) [PMID 15546613]; KAT5 (BIND) [PMID 15829968]; LMNB2 (BioGRID) [PMID 33961781]; MAD2L1 (BioGRID) [PMID 18597777]; MAP1LC3B (BioGRID) [PMID 33545068]; MBD3 (BIND) [PMID 14633992]; MCM5 (BIND) [PMID 16109380]; MECP2 (BIND) [PMID 14633992]; MED1 (BIND) [PMID 16137620]; MED10 (IntAct) [PMID 33707221]; MED11 (IntAct) [PMID 33707221]; MED14 (IntAct) [PMID 33707221]; MED15 (IntAct) [PMID 33707221]; MED16 (IntAct) [PMID 33707221].
ERCC2 interacts with MED17 (IntAct) [PMID 33707221]; MED18 (IntAct) [PMID 33707221]; MED19 (IntAct) [PMID 33707221]; MED20 (IntAct) [PMID 33707221]; MED21 (IntAct) [PMID 33707221]; MED22 (IntAct) [PMID 33707221]; MED23 (IntAct) [PMID 33707221]; MED24 (IntAct) [PMID 33707221]; MED25 (IntAct) [PMID 33707221]; MED27 (IntAct) [PMID 33707221]; MED28 (IntAct) [PMID 33707221]; MED29 (IntAct) [PMID 33707221]; MED30 (IntAct) [PMID 33707221]; MED31 (IntAct) [PMID 33707221]; MED4 (IntAct) [PMID 33707221]; MED6 (IntAct) [PMID 33707221]; MED7 (IntAct) [PMID 33707221]; MED8 (IntAct) [PMID 33707221]; MED9 (IntAct) [PMID 33707221]; MFSD4A (BioGRID) [PMID 33961781]; MMS19 (IntAct/BioGRID) [PMID 11071939, 22678361, 22678362, 23585563, 28178521]; MNAT1 (IntAct/BioGRID/HPRD) [PMID 8692841, 8692842, 9118947, 10801852, 15220921, 22939629 and 6 more]; MTDH (BioGRID) [PMID 22199357]; MYC (BioGRID) [PMID 33381997]; NCOA1 (BIND) [PMID 16137620].
ERCC2 interacts with NCOA2 (BIND) [PMID 16137620]; NCOA3 (BIND) [PMID 16137620]; NR2C2 (BioGRID) [PMID 30463901]; NTRK1 (BioGRID) [PMID 25921289]; NUDCD3 (IntAct) [PMID 25036637]; ORC1 (BIND) [PMID 16109380]; ORC2 (BIND) [PMID 15910003, 16109380]; ORC4 (BIND) [PMID 16109380]; PIDD1 (BioGRID) [PMID 21415862]; PLEKHA4 (BioGRID) [PMID 31091453]; POLR2A (BIND/IntAct/DIP/BioGRID) [PMID 15899964, 19934020, 27193682, 32355176, 33707221]; POLR2B (IntAct/DIP) [PMID 27193682, 33707221]; POLR2C (IntAct/DIP) [PMID 27193682, 33707221]; POLR2D (IntAct/DIP) [PMID 27193682, 33707221]; POLR2E (IntAct/DIP) [PMID 27193682, 33707221]; POLR2F (IntAct/DIP) [PMID 27193682, 33707221]; POLR2G (IntAct/DIP) [PMID 27193682, 33707221]; POLR2H (IntAct/DIP) [PMID 27193682, 33707221]; POLR2I (IntAct/DIP) [PMID 27193682, 33707221]; POLR2J (IntAct/DIP) [PMID 27193682, 33707221]; POLR2K (IntAct/DIP) [PMID 27193682, 33707221]; POLR2L (IntAct/DIP) [PMID 27193682, 33707221]; PRKN (BioGRID) [PMID 35509820]; PRNP (BioGRID) [PMID 36543142]; PTGES3L-AARSD1 (IntAct) [PMID 25036637].
ERCC2 interacts with RAD51 (BioGRID/HPRD) [PMID 12359753, 18597777]; RAD52 (DIP/BioGRID/HPRD) [PMID 12372413]; RBL2 (BIND) [PMID 15525513]; RUVBL1 (BIND) [PMID 15829968]; SERPINB13 (BIND) [PMID 15829968]; SKIC8 (BioGRID) [PMID 26344197]; SP1 (BIND) [PMID 15838506]; SPTA1 (BioGRID) [PMID 16889989]; SSR2 (BioGRID) [PMID 33961781]; STIP1 (IntAct) [PMID 25036637]; SUGT1 (IntAct) [PMID 25036637]; TAF1 (BIND) [PMID 15899964, 15988478]; TBP (BIND/IntAct/DIP) [PMID 16137620, 27193682, 33707221]; TCEA1 (IntAct/DIP) [PMID 27193682]; TOP3B (BioGRID) [PMID 35748872]; TOPBP1 (BioGRID) [PMID 26344197]; TP53 (BIND/BioGRID) [PMID 7663514, 8612585, 16009130]; TP73 (BIND) [PMID 15893728]; TRIM25 (BioGRID) [PMID 16884686]; TRIM28 (BioGRID) [PMID 29955894]; TRIM66 (BioGRID) [PMID 31753913]; TRIM67 (BioGRID) [PMID 36215168]; UHRF2 (BioGRID) [PMID 27114453]; UVSSA (BioGRID) [PMID 22902626, 32355176]; XPA (BioGRID) [PMID 18597777].
ERCC2 interacts with XPO1 (BioGRID) [PMID 26673895]; XRCC5 (BIND) [PMID 15910003].
ERCC2 is affected by tetra-mu3-sulfido-tetrairon (IntAct) [PMID 14681455, 15220921, 22572993, 27193682, 33211877].
ERCC2 is in a complex with BRCA1 (CORUM) [PMID 9159119]; CCNH (IntAct/CORUM) [PMID 8692841, 8692842, 9118947, 9852112, 14681455, 15220921 and 3 more]; CDK7 (IntAct/CORUM) [PMID 8692841, 8692842, 9118947, 9852112, 14681455, 15220921 and 3 more]; CIAO1 (CORUM) [PMID 20797633]; CIAO2B (CORUM) [PMID 20797633]; ERCC3 (IntAct/CORUM) [PMID 8692842, 9118947, 9159119, 9305922, 9852112, 14681455 and 4 more]; GTF2B (CORUM) [PMID 9159119, 9305922]; GTF2E1 (CORUM) [PMID 9159119, 9305922]; GTF2E2 (CORUM) [PMID 9159119, 9305922]; GTF2F1 (CORUM) [PMID 9159119, 9305922]; GTF2F2 (CORUM) [PMID 9159119, 9305922]; GTF2H1 (IntAct/CORUM) [PMID 8692842, 9118947, 9159119, 9305922, 9852112, 14681455 and 4 more]; GTF2H2 (IntAct/CORUM) [PMID 8692842, 9118947, 9159119, 9305922, 9852112, 14681455 and 4 more]; GTF2H3 (IntAct/CORUM) [PMID 8692842, 9118947, 9159119, 9305922, 9852112, 14681455 and 4 more]; GTF2H4 (IntAct/CORUM) [PMID 8692842, 9118947, 9159119, 9305922, 9852112, 14681455 and 4 more]; GTF2H5 (IntAct/CORUM) [PMID 8692842, 14681455, 15220921, 22572993, 27193682, 33211877]; MED21 (CORUM) [PMID 9159119]; MMS19 (CORUM) [PMID 20797633, 28178521]; MNAT1 (IntAct/CORUM) [PMID 8692841, 8692842, 9118947, 9852112, 14681455, 15220921 and 3 more]; POLR2A (CORUM) [PMID 9159119, 9305922]; POLR2B (CORUM) [PMID 9159119, 9305922]; POLR2C (CORUM) [PMID 9159119, 9305922]; POLR2D (CORUM) [PMID 9159119, 9305922]; POLR2E (CORUM) [PMID 9159119, 9305922]; POLR2F (CORUM) [PMID 9159119, 9305922].
ERCC2 is in a complex with POLR2G (CORUM) [PMID 9159119, 9305922]; POLR2H (CORUM) [PMID 9159119, 9305922]; POLR2I (CORUM) [PMID 9159119, 9305922]; POLR2J (CORUM) [PMID 9159119, 9305922]; POLR2K (CORUM) [PMID 9159119, 9305922]; POLR2L (CORUM) [PMID 9159119, 9305922]; SLC25A5 (CORUM) [PMID 20797633]; TBP (CORUM) [PMID 9159119, 9305922].